# MP_ABNORMAL_ERYTHROCYTE_MATURATION

Organism: Mus musculus
Source: MSigDB 2026.2.Mm, Mammalian Phenotype Ontology

any anomaly in the developmental process, independent of morphogenetic (shape) change, that is required for an erythrocyte to attain its fully functional state

Members (22):
- Zfpm1 (zinc finger protein, multitype 1)
- Rb1 (RB transcriptional corepressor 1)
- Mcm3 (minichromosome maintenance complex component 3)
- Spi1 (Spi-1 proto-oncogene)
- Slc20a1 (solute carrier family 20, member 1)
- Ccne1 (cyclin E1)
- Ifng (interferon gamma)
- Cpeb4 (cytoplasmic polyadenylation element binding protein 4)
- Gata1 (GATA binding protein 1)
- Rps7 (ribosomal protein S7)
- Tmcc2 (transmembrane and coiled-coil domains 2)
- Ulk1 (unc-51 like kinase 1)
- Gt(ROSA)26Sor (gene trap ROSA 26, Philippe Soriano)
- Gfi1b (growth factor independent 1B)
- Klf1 (Kruppel-like transcription factor 1 (erythroid))
- Runx1 (runt related transcription factor 1)
- Hmgb3 (high mobility group box 3)
- Flvcr1 (feline leukemia virus subgroup C cellular receptor 1)
- Picalm (phosphatidylinositol binding clathrin assembly protein)
- Samd9l (sterile alpha motif domain containing 9-like)
- Dnase2a (deoxyribonuclease II alpha)
- Nfe2l1 (nuclear factor, erythroid derived 2,-like 1)

Exact source: MP:0014988
